HuGE Navigator Gene-Phenotype Associations
Organism: Homo sapiens
Source: Harmonizome
Gene-phenotype associations extracted from published GWAS by automated text-mining

BRAF, KEAP1, KRAS, NFE2L2 (Sarcoma, Synovial)
DISC1, MT-ND5, MT-TL1 (Wolff-Parkinson-White Syndrome; A disorder of the cardiac conduction system of the heart characterized by ventricular preexcitation due to the presence of an abnormal accessory atrioventricular electrical conduction pathway. (Human Phenotype Ontology, HP_0001716))
CYP19A1, CYP3A4, SRD5A2, TGFB1, VEGFA (Urination Disorders)
MT-ND3, OPRM1, SCN8A (Delirium, Dementia, Amnestic, Cognitive Disorders)
HIF1A, MBL2, MMP9 (Ulcer)
ADORA1, APOE, DRD2, IL1B, MTHFR (Epilepsy, Post-Traumatic)
XIAP (Mevalonate Kinase Deficiency; OMIM mapping confirmed by DO. [SN]. (Human Disease Ontology, DOID_0050452))
SLC6A4 (Mental Health Services)
CEP135, IL6, IRF5, NPY2R, VEGFA (Macular Edema)
TAS2R38 (Taste Disorders)
F2, F5, MTHFR (Hemostatic Disorders)
CD14, TLR2, TLR4, TLR9 (Wound Infection)
F13A1 (Eye Hemorrhage; bleeding into the eye (Mammalian Phenotype Ontology, MP_0006203))
HTRA1 (Osteoarthritis, Spine)
HLA-DQB1, HLA-DRB1 (Erythema Chronicum Migrans)
ADRA2A, ADRB1, ADRB2 (Myocardial Stunning)
MAOA, SLC6A4 (Test Anxiety Scale)
CAT, CFTR, CYBA, EPHX1, NQO1, SOD2 (Child Nutrition Disorders)
F13A1, F13B, F2, F5, MTHFR (Coagulation Protein Disorders)
EYA1, FGF3, HOXA@, SHARPIN (Branchio-Oto-Renal Syndrome; OMIM mapping confirmed by DO. [SN]. (Human Disease Ontology, DOID_14702))
AKR1C4, CHRNA7, HSD3B2, OXTR, SLC6A4, SRD5A1 (Cyclothymic Disorder; A bipolar disorder that involves recurrent hypomanic and dysthymic episodes, but no full manic episodes or full major depressive episodes. (Human Disease Ontology, DOID_845))
CFTR (Paranasal Sinus Diseases)
APOE, SOD2, VEGFA (Macular Edema, Cystoid)
DPYD (Dihydropyrimidine Dehydrogenase Deficiency; A purine-pyrimidine metabolic disorder that is an autosomal recessive metabolic disorder in which there is absent or significantly decreased activity of dihydropyrimidine dehydrogenase, an enzyme involved in the metabolism of uracil and thymine. (Human Disease Ontology, DOID_14218))
MT-TK (Voice Disorders)
TWNK, MT-TL2, POLG, POLG2, SLC25A4 (Ophthalmoplegia, Chronic Progressive External)
IL13 (Skin Diseases, Parasitic)
MTHFR, MTR, OPHN1 (Nervous System Malformations)
ABCB1, CCND1, MDM2, TP53 (Cell Transformation, Viral)
COL1A1, COL1A2, LRP5, LRP6, P3H1, PTHLH (Osteogenesis Imperfecta; An osteochondrodysplasia that has_material_basis_in a deficiency in type-I collagen which results_in brittle bones and defective connective tissue. (Human Disease Ontology, DOID_12347))
